Gene list: mttp
Organism: Homo sapiens
Source: Harmonizome dataset GeneRIF Biological Term Annotations
Set type: biological term
Association: gene-biological term associations from literature-supported statements describing functions of genes
Measurement: association by literature curation
microsomal triglyceride transfer protein. MTP encodes the large subunit of the heterodimeric microsomal triglyceride transfer protein. Protein disulfide isomerase (PDI) completes the heterodimeric microsomal triglyceride transfer protein, which has been shown to play a central role in lipoprotein assembly. Mutations in MTP can cause abetalipoproteinemia. [provided by RefSeq, Jul 2008] (NCBI Entrez Gene Database, 4547)

Genes (3):
APOA4, MTTP, GCLC
